ZNF511 (Homo sapiens): relations recorded in curated interaction databases

ZNF511 interacts with ABI1 (IntAct/BioGRID) [PMID 26186194, 28514442, 33961781]; ABI2 (IntAct/BioGRID) [PMID 26186194, 28514442, 33961781]; BOLA2 (BioGRID) [PMID 32296183]; BOLA2B (BioGRID) [PMID 32296183]; CFAP206 (IntAct/BioGRID) [PMID 32296183]; CLCNKA (IntAct/BioGRID) [PMID 32296183]; COPE (BioGRID) [PMID 27684187]; CYFIP1 (IntAct/BioGRID) [PMID 26186194, 28514442, 33961781]; CYFIP2 (IntAct/BioGRID) [PMID 26186194, 28514442, 33961781]; ENKD1 (IntAct/BioGRID) [PMID 32296183]; GNB3 (BioGRID) [PMID 33961781]; HSF2BP (IntAct/BioGRID) [PMID 32296183]; ISL1 (IntAct/BioGRID) [PMID 25416956, 31515488, 32296183]; KAT5 (IntAct/BioGRID) [PMID 32296183]; KLHL15 (IntAct/BioGRID) [PMID 26186194, 28514442, 33961781]; LHX2 (IntAct/BioGRID) [PMID 32296183]; LMO1 (IntAct/BioGRID) [PMID 32296183]; LSM3 (BioGRID) [PMID 33961781]; LSM4 (BioGRID) [PMID 33961781]; LSM5 (IntAct/BioGRID) [PMID 28514442, 33961781]; LSM6 (IntAct/BioGRID) [PMID 28514442, 33961781]; LSM7 (BioGRID) [PMID 33961781]; MAD2L2 (IntAct/BioGRID) [PMID 32296183]; MEPCE (BioGRID) [PMID 29845934]; NCKAP1 (IntAct/BioGRID) [PMID 26186194, 28514442, 33961781].
ZNF511 interacts with NTAQ1 (IntAct/BioGRID) [PMID 32296183]; RAD50 (IntAct/BioGRID) [PMID 26186194, 28514442]; SCNM1 (IntAct/BioGRID) [PMID 32296183]; SMARCD1 (IntAct/BioGRID) [PMID 32296183]; TMCO6 (IntAct/BioGRID) [PMID 26186194, 28514442, 32296183, 33961781]; WASF1 (IntAct/BioGRID) [PMID 26186194, 28514442, 33961781]; WASF2 (IntAct/BioGRID) [PMID 26186194, 28514442, 33961781]; XAGE1A (IntAct/BioGRID) [PMID 28514442]; XAGE1B (IntAct/BioGRID) [PMID 28514442]; ZRANB1 (BioGRID) [PMID 35944360].